Organism: Gallus gallus
Source: Gene Ontology annotations
Aspect: biological process
Evidence codes: IBA biological aspect of ancestor; IEA electronic annotation; ISS sequence or structural similarity

Genes annotated directly (7):
- CHAMP1 (chromosome alignment maintaining phosphoprotein 1): involved in, IEA
- KIF20B (kinesin family member 20B): involved in, IEA
- MAPRE1: involved in, ISS; IEA
- MAPRE2: involved in, IBA
- MAPRE3: involved in, IBA
- MID1 (midline 1): involved in, IEA
- MID2 (midline 2): involved in, IBA; IEA

Further genes annotated to more specific terms (3):
GAS2L2 HNRNPU ABL1

GO term: protein localization to microtubule
A process in which a protein is transported to, or maintained at, a microtubule.
Identifier: GO:0035372
Synonyms: protein localisation to microtubule
Parent terms: is a protein localization to microtubule cytoskeleton
Child terms with annotated genes: protein localization to spindle microtubule (2); protein localization to microtubule end (2); protein localization to cytoplasmic microtubule (2)
